Disease: developmental and epileptic encephalopathy 83
Species: Drosophila melanogaster
Database: Alliance of Genome Resources disease annotations
Description: A developmental and epileptic encephalopathy characterized by onset in the first days or months of life of frequent, usually refractory, seizures and profoundly impaired development that has material basis in homozygous or compound heterozygous mutation in the UGP2 gene on chromosome 2p15.
Identifier: DOID:0112218
Synonyms: Barakat-Perenthaler syndrome; DEE83; early infantile epileptic encephalopathy 83; EIEE83
Parent terms: is a early infantile epileptic encephalopathy; is a autosomal recessive disease; is a developmental and epileptic encephalopathy
Evidence codes: IEA electronic annotation

Associated genes (1):
- UGP (UDP-glucose pyrophosphorylase): implicated via orthology, IEA based on UGP2 (Hsa)
